UBE2N (Homo sapiens): relations recorded in curated interaction databases

UBE2N interacts with AAR2 (BioGRID) [PMID 28515276]; AATK (IntAct/BioGRID) [PMID 35384245]; ABCC6 (BioGRID) [PMID 29704455]; ACACA (BioGRID) [PMID 18678647]; ACOT13 (BioGRID) [PMID 26344197]; ACOX1 (IntAct) [PMID 25260751]; ACTR2 (BioGRID) [PMID 22939629]; ADRM1 (IntAct/BioGRID) [PMID 27173435]; AIFM1 (IntAct/BioGRID) [PMID 29568061]; AIMP1 (IntAct/BioGRID) [PMID 27173435]; ALK (IntAct/BioGRID) [PMID 35384245]; AMFR (IntAct/BioGRID) [PMID 19549727, 19690564]; ANKRD13A (IntAct) [PMID 25260751]; ANKRD13D (IntAct) [PMID 25260751]; ANXA5 (IntAct/BioGRID) [PMID 27173435]; APEX2 (IntAct) [PMID 25260751]; APPL1 (IntAct) [PMID 25260751]; ARF4 (BioGRID) [PMID 26344197]; ARIH1 (BioGRID) [PMID 24023840, 27312108]; ARIH2 (BioGRID) [PMID 19340006]; ARK2C (IntAct/BioGRID) [PMID 19690564, 26656854]; ARPC4 (IntAct/BioGRID) [PMID 27173435]; ASCC2 (IntAct) [PMID 25260751]; ASPDH (BioGRID) [PMID 26344197]; ATP2B3 (BioGRID) [PMID 26344197].
UBE2N interacts with ATP5F1E (IntAct/BioGRID) [PMID 27173435]; ATP6V1H (BioGRID) [PMID 22939629]; ATXN3 (IntAct) [PMID 25260751]; AURKA (BioGRID/HPRD) [PMID 12881723, 17060341]; AXL (IntAct/BioGRID) [PMID 35384245]; BAG3 (BioGRID) [PMID 23824909]; BAP1 (IntAct) [PMID 25260751]; BARD1 (BioGRID) [PMID 21965653]; BCL10 (BIND/BioGRID/HPRD) [PMID 14695475]; BFAR (IntAct/BioGRID) [PMID 19549727]; BIRC2 (BioGRID/HPRD) [PMID 18635759, 19898473, 28244869, 29642013]; BIRC3 (IntAct/BioGRID/HPRD) [PMID 16547522, 18635759, 19690564, 19898473, 25260751, 28244869]; BIRC7 (IntAct) [PMID 25260751]; BIRC8 (IntAct/BioGRID) [PMID 19549727]; BRCA1 (BioGRID) [PMID 17873885, 19712108, 21965653, 34591612]; BRD4 (BioGRID) [PMID 32416067]; CAB39 (BioGRID) [PMID 26344197]; CADPS2 (IntAct/BioGRID) [PMID 19690564]; CALM1 (BioGRID) [PMID 27173435]; CALM2 (IntAct/BioGRID) [PMID 25260751, 27173435]; CALM3 (BioGRID) [PMID 27173435]; CAND1 (BioGRID) [PMID 35831314]; CARD14 (IntAct) [PMID 25260751]; CAV1 (IntAct/BioGRID) [PMID 31980649]; CBL (BioGRID) [PMID 31120930, 34831026].
UBE2N interacts with CBLB (IntAct) [PMID 25260751]; CBS (IntAct/BioGRID) [PMID 27173435]; CCDC69 (IntAct) [PMID 25260751]; CCNB1 (BioGRID) [PMID 29973362]; CCNF (BioGRID) [PMID 36114006]; CD40 (HPRD) [PMID 18635759]; CD74 (IntAct) [PMID 25260751]; CDC5L (IntAct/BioGRID) [PMID 20467437]; CDK2 (BioGRID) [PMID 21319273]; CDK6 (BioGRID) [PMID 31373842]; CEP85 (IntAct) [PMID 25260751]; CHFR (IntAct/BioGRID) [PMID 19549727, 23268447]; CHIC2 (IntAct/BioGRID) [PMID 27173435]; CHMP4C (BioGRID) [PMID 31586073]; CHUK (BioGRID) [PMID 11057907]; CNEP1R1 (BioGRID) [PMID 25548215]; CNOT4 (IntAct/BioGRID) [PMID 19690564]; CPNE3 (IntAct/BioGRID) [PMID 27173435]; CPSF6 (IntAct/BioGRID) [PMID 27173435]; CRELD1 (IntAct) [PMID 25260751]; CRNN (IntAct/BioGRID) [PMID 27173435]; CS (IntAct/BioGRID) [PMID 27173435]; CTNNB1 (BioGRID) [PMID 27684187]; CUEDC1 (IntAct) [PMID 25260751]; CUL3 (BioGRID) [PMID 35563538].
UBE2N interacts with CYCS (IntAct/BioGRID) [PMID 27173435]; DBF4B (IntAct) [PMID 25260751]; DBI (BioGRID) [PMID 31536960]; DCUN1D1 (IntAct/BioGRID) [PMID 25260751, 35831314]; DCUN1D2 (IntAct) [PMID 25260751]; DDR1 (IntAct/BioGRID) [PMID 35384245]; DENND6B (IntAct) [PMID 25260751]; DERL1 (BioGRID) [PMID 28137758]; DLD (IntAct/BioGRID) [PMID 29128334]; DNAJB2 (IntAct) [PMID 25260751]; DNAJB6 (IntAct) [PMID 25260751]; DNAJC14 (BioGRID) [PMID 33957083]; DNAJC21 (BioGRID) [PMID 33957083]; DNAJC8 (IntAct/BioGRID) [PMID 27173435]; DTL (BioGRID) [PMID 23533280]; DTX1 (IntAct/BioGRID) [PMID 19690564]; DZIP3 (IntAct/BioGRID) [PMID 19549727]; E2F1 (BIND) [PMID 12808131]; E2F4 (BioGRID) [PMID 35253629]; ECHS1 (IntAct/BioGRID) [PMID 27173435]; EFTUD2 (BioGRID) [PMID 28515276]; EGFR (IntAct/BioGRID) [PMID 35384245]; EIF3M (IntAct/BioGRID) [PMID 27173435]; EIF5B (IntAct/BioGRID) [PMID 27173435]; ELAVL1 (BioGRID) [PMID 19322201].
UBE2N interacts with EPHA1 (IntAct) [PMID 25260751]; EPHA6 (IntAct/BioGRID) [PMID 35384245]; EPM2A (BioGRID) [PMID 26546463]; EPN1 (IntAct) [PMID 25260751]; ERBB2 (IntAct/BioGRID) [PMID 35384245]; EZH2 (BioGRID) [PMID 36517590]; F12 (BioGRID) [PMID 18838541]; FAF2 (IntAct) [PMID 25260751]; FAM184A (IntAct) [PMID 25260751]; FBXW7 (BioGRID) [PMID 26774286]; FGFR3 (IntAct/BioGRID) [PMID 35384245]; FH (BioGRID) [PMID 26344197]; FKBP6 (IntAct) [PMID 25260751]; FLT1 (IntAct/BioGRID) [PMID 35384245]; FLT4 (IntAct/BioGRID) [PMID 35384245]; FN1 (IntAct/BioGRID) [PMID 19738201]; FOXA1 (BioGRID) [PMID 30572598]; FSCN1 (BioGRID) [PMID 31298480]; GARS1 (IntAct/BioGRID) [PMID 27173435]; GGA2 (IntAct) [PMID 25260751]; GNPNAT1 (BioGRID) [PMID 26344197]; GPI (IntAct/BioGRID) [PMID 27173435]; GRIPAP1 (IntAct) [PMID 25260751]; H2AC4 (BioGRID) [PMID 34321665]; H2AC8 (BioGRID) [PMID 34321665].
UBE2N interacts with HADH (BioGRID) [PMID 26344197]; HBS1L (IntAct) [PMID 25260751]; HELLS (BioGRID) [PMID 31417184]; HERC2 (BioGRID) [PMID 20023648, 27259994]; HERC5 (BioGRID) [PMID 35671810]; HEXIM1 (BioGRID) [PMID 29845934]; HGS (IntAct) [PMID 25260751]; HIP1 (IntAct) [PMID 25260751]; HIP1R (IntAct) [PMID 25260751]; HLTF (IntAct/DIP/BioGRID/HPRD) [PMID 18316726, 18719106, 22904075, 30696947]; HMGB1 (IntAct/BioGRID) [PMID 27173435]; HNF4A (BIND) [PMID 14988562]; HNRNPA3 (BioGRID) [PMID 26344197]; HNRNPH1 (BioGRID) [PMID 26760575]; HOOK2 (IntAct) [PMID 34882091]; HPRT1 (IntAct/BioGRID) [PMID 27173435]; HSP90AA1 (IntAct/BioGRID) [PMID 16307917]; HSPA1A (BioGRID) [PMID 32687490]; HSPA1B (BioGRID) [PMID 32687490]; HSPA7 (BioGRID) [PMID 32687490]; HSPB1 (BioGRID) [PMID 26344197]; HTRA4 (IntAct/BioGRID) [PMID 31470122]; IDH2 (IntAct/BioGRID) [PMID 27173435]; IDH3A (BioGRID) [PMID 26344197]; IGF1R (IntAct/BioGRID) [PMID 35384245].
UBE2N interacts with IKBKE (IntAct) [PMID 17353931]; IKBKG (HPRD) [PMID 18635759, 19898473]; ILRUN (IntAct) [PMID 25260751]; IMPACT (IntAct) [PMID 25260751]; INTS3 (IntAct) [PMID 25260751]; ISG15 (BioGRID) [PMID 16009940, 16112642, 22693631]; KDR (IntAct/BioGRID) [PMID 35384245]; KIF1C (IntAct/BioGRID) [PMID 26496610]; KRAS (BioGRID) [PMID 27684187]; KRT36 (IntAct) [PMID 25260751]; LDHAL6A (BioGRID) [PMID 26344197]; LDHB (BioGRID) [PMID 26344197]; LDHC (BioGRID) [PMID 26344197]; LGALS1 (BioGRID) [PMID 26344197]; LMTK2 (IntAct/BioGRID) [PMID 35384245]; LMTK3 (IntAct/BioGRID) [PMID 35384245]; LOXL2 (BioGRID) [PMID 31409639]; LRRK2 (IntAct/BioGRID) [PMID 31046837]; LRSAM1 (IntAct/BioGRID) [PMID 19549727, 19690564, 25260751, 28335037]; LTK (IntAct/BioGRID) [PMID 35384245]; MALT1 (BioGRID) [PMID 14695475]; MAP1LC3B (BioGRID) [PMID 33545068]; MAP2K4 (HPRD) [PMID 18635759, 19898473]; MAP3K1 (HPRD) [PMID 18635759]; MAP3K7 (HPRD) [PMID 18635759, 19898473].
UBE2N interacts with MAPT (IntAct) [PMID 35063084]; MARCHF5 (IntAct/BioGRID) [PMID 19549727]; MARCHF7 (IntAct/BioGRID) [PMID 18410486, 19549727, 24905733]; MDM2 (BioGRID) [PMID 21965653]; MED15 (IntAct/BioGRID) [PMID 27173435]; MERTK (IntAct/BioGRID) [PMID 35384245]; MEX3C (BioGRID) [PMID 30631154]; MFN2 (BioGRID) [PMID 24023840]; MFSD6 (IntAct) [PMID 25260751]; MIB1 (IntAct/BioGRID) [PMID 19690564, 21903422]; MIB2 (BioGRID) [PMID 21903422]; MID1 (IntAct/BioGRID) [PMID 19549727, 21143188]; MID2 (IntAct/BioGRID) [PMID 19690564, 21143188]; MINDY3 (IntAct) [PMID 25260751]; MKRN3 (IntAct/BioGRID) [PMID 19549727]; MNS1 (IntAct/BioGRID) [PMID 27173435]; MRPL12 (IntAct/BioGRID) [PMID 27173435]; MSL3 (IntAct) [PMID 25260751]; MUL1 (BioGRID) [PMID 28763789]; MYC (BIND) [PMID 12808131]; MYD88 (HPRD) [PMID 19898473]; MYL12B (IntAct/BioGRID) [PMID 27173435]; MYLIP (BioGRID) [PMID 21734303]; NANS (IntAct/BioGRID) [PMID 27173435]; NBN (BioGRID) [PMID 23115235].
UBE2N interacts with NEDD4L (BioGRID) [PMID 24071738]; NEK10 (IntAct) [PMID 25260751]; NEK7 (IntAct/BioGRID) [PMID 32707033]; NEURL1 (IntAct/BioGRID) [PMID 19690564]; NFX1 (IntAct/BioGRID) [PMID 19690564]; NHLRC1 (BioGRID) [PMID 26546463]; NME2 (IntAct) [PMID 17353931]; NPLOC4 (IntAct) [PMID 25260751]; NR2C2 (BioGRID) [PMID 30463901]; NR3C1 (BioGRID) [PMID 31182584]; NTRK3 (IntAct/BioGRID) [PMID 35384245]; NUDT6 (IntAct) [PMID 25260751]; ODF2 (IntAct) [PMID 25260751]; OTUB1 (IntAct/DIP/BioGRID) [PMID 19615732, 20725033, 22367539, 22679021, 24071738, 25872870 and 6 more]; OTUB2 (BioGRID) [PMID 20725033]; PA2G4 (IntAct/BioGRID) [PMID 27173435]; PC (BioGRID) [PMID 18678647]; PCCA (BioGRID) [PMID 18678647]; PCCB (BioGRID) [PMID 18678647]; PCNA (DIP/HPRD) [PMID 18316726]; PDIA3 (IntAct/BioGRID) [PMID 27173435]; PDIA4 (BioGRID) [PMID 34079125]; PEBP1 (BioGRID) [PMID 31536960]; PEDS1 (BioGRID) [PMID 16129784, 26344197, 35831314]; PEDS1-UBE2V1 (BioGRID) [PMID 26344197, 35831314].
UBE2N interacts with PELI1 (IntAct/BioGRID) [PMID 21204785, 25260751, 36179399]; PELI2 (IntAct) [PMID 25260751]; PELI3 (BioGRID) [PMID 23892723]; PHGDH (BioGRID) [PMID 26344197]; PHOSPHO1 (IntAct/BioGRID) [PMID 28330616]; PIH1D1 (BioGRID) [PMID 28515276]; PINX1 (IntAct) [PMID 17353931]; PJA2 (IntAct/BioGRID) [PMID 19690564]; PLEKHB2 (IntAct) [PMID 25260751]; PLS3 (IntAct/BioGRID) [PMID 27173435]; PMAIP1 (BioGRID) [PMID 32913203]; POLI (IntAct) [PMID 25260751]; PPA1 (IntAct/BioGRID) [PMID 27173435]; PPIA (IntAct/BioGRID) [PMID 26496610]; PPT1 (BioGRID) [PMID 26217791]; PRKAB1 (IntAct) [PMID 17353931]; PRKACA (IntAct/BioGRID) [PMID 27173435]; PRKN (BioGRID) [PMID 17553932, 17846173, 19880420, 20940148, 21694720, 24023840 and 2 more]; PRPF31 (IntAct/BioGRID) [PMID 27173435]; PSMD4 (IntAct) [PMID 25260751]; PTTG1 (BioGRID) [PMID 29973362]; PYGL (IntAct/BioGRID) [PMID 27173435]; RAB11B (BioGRID) [PMID 35831314]; RAB3IL1 (IntAct) [PMID 25260751]; RABEP2 (IntAct) [PMID 25260751].
UBE2N interacts with RAD18 (IntAct/DIP/HPRD) [PMID 17108083, 18316726, 25260751]; RAD23A (IntAct/BioGRID) [PMID 19013454, 25260751]; RAD23B (BioGRID) [PMID 26344197]; RAD51AP1 (IntAct) [PMID 25260751]; RAF1 (BioGRID) [PMID 36244648]; RBCK1 (IntAct/BioGRID) [PMID 19549727, 25260751]; RBP2 (IntAct) [PMID 25260751]; RC3H1 (BioGRID) [PMID 26489670]; RC3H2 (IntAct/BioGRID) [PMID 19549727, 26489670]; RFFL (BioGRID) [PMID 23695783]; RFWD3 (IntAct/BioGRID) [PMID 19549727, 25260751]; RHBDD1 (IntAct) [PMID 25260751]; RHBDF2 (BioGRID) [PMID 29069608]; RHNO1 (BioGRID) [PMID 21659603]; RIOK3 (IntAct) [PMID 25260751]; RIPK1 (BioGRID) [PMID 18029035]; RIPK4 (IntAct/BioGRID) [PMID 32707033]; RNF103 (IntAct/BioGRID) [PMID 16215985, 18615712, 19690564]; RNF11 (IntAct/BioGRID/HPRD) [PMID 15231748, 18615712, 19549727, 19690564, 23751493, 28292929 and 2 more]; RNF111 (IntAct/BioGRID) [PMID 23751493, 25260751, 26656854, 36142504]; RNF114 (IntAct) [PMID 25260751]; RNF115 (BioGRID) [PMID 23418353]; RNF122 (IntAct/BioGRID) [PMID 20553626, 25260751]; RNF123 (BioGRID) [PMID 29676528]; RNF125 (IntAct/BioGRID) [PMID 19549727].
UBE2N interacts with RNF126 (IntAct/BioGRID) [PMID 23418353, 25260751]; RNF128 (BioGRID/HPRD) [PMID 12705856]; RNF13 (IntAct/BioGRID) [PMID 19690564, 25260751]; RNF130 (IntAct/BioGRID) [PMID 19690564]; RNF135 (IntAct/BioGRID) [PMID 25260751, 31006531, 33373584, 33536170]; RNF141 (IntAct) [PMID 25260751]; RNF152 (IntAct/BioGRID) [PMID 19690564, 25936802]; RNF167 (IntAct/BioGRID) [PMID 19690564, 33650289]; RNF168 (IntAct/BioGRID) [PMID 19203578, 19203579, 20725033, 23255131, 24732096, 30529286 and 1 more]; RNF181 (BioGRID) [PMID 26711259]; RNF182 (IntAct/BioGRID) [PMID 19690564, 25260751]; RNF213 (BioGRID) [PMID 33842849]; RNF34 (IntAct) [PMID 25260751]; RNF38 (BioGRID) [PMID 31638574]; RNF4 (IntAct/BioGRID) [PMID 25260751, 26148049, 29642013]; RNF40 (BioGRID) [PMID 35831314]; RNF43 (IntAct/BioGRID) [PMID 19690564]; RNF5 (BioGRID) [PMID 19269966]; RNF8 (IntAct/BioGRID) [PMID 16215985, 18678647, 19549727, 20023648, 21911360, 22589545 and 10 more]; ROR1 (IntAct/BioGRID) [PMID 35384245]; ROS1 (IntAct/BioGRID) [PMID 35384245]; RPS27A (DIP/HPRD) [PMID 16129784, 22367539]; SAR1B (BioGRID) [PMID 35271311]; SARDH (BioGRID) [PMID 22939629]; SDCCAG8 (IntAct/BioGRID) [PMID 27173435].
UBE2N interacts with SF1 (BioGRID) [PMID 26344197]; SF3A1 (IntAct/BioGRID) [PMID 27173435]; SF3A3 (IntAct/BioGRID) [PMID 27173435]; SH3RF1 (BioGRID) [PMID 17420289, 19393081]; SH3RF2 (IntAct/BioGRID) [PMID 19690564]; SHPRH (IntAct/DIP/BioGRID) [PMID 17108083]; SIAH1 (IntAct/BioGRID) [PMID 19549727]; SIAH2 (BioGRID) [PMID 23695783]; SIRT1 (BioGRID) [PMID 30016968]; SLC2A4 (BioGRID/HPRD) [PMID 16396496]; SLC9B2 (IntAct) [PMID 25260751]; SMURF1 (IntAct) [PMID 25260751]; SNCA (BioGRID) [PMID 36634849]; SND1 (IntAct/BioGRID) [PMID 27173435]; SNRPB2 (IntAct/BioGRID) [PMID 27173435]; SNW1 (IntAct/BioGRID) [PMID 20467437]; SOD1 (IntAct/BioGRID) [PMID 29128334]; SPART (IntAct) [PMID 25260751]; SQSTM1 (IntAct) [PMID 25260751]; SRP68 (IntAct/BioGRID) [PMID 27173435]; STAM (IntAct) [PMID 25260751]; STAM2 (IntAct) [PMID 25260751]; STAMBPL1 (IntAct/BioGRID) [PMID 19615732]; STIP1 (BioGRID) [PMID 33239621]; STK38L (IntAct) [PMID 30108113].
UBE2N interacts with STUB1 (IntAct/BioGRID) [PMID 16307917, 17426036, 18678647, 20146531, 21518764, 23695783 and 10 more]; STXBP1 (BioGRID) [PMID 31536960]; SUZ12 (BioGRID) [PMID 27634302]; TAB1 (IntAct) [PMID 25260751]; TAF1 (BIND) [PMID 12808131]; TDRKH (BioGRID) [PMID 35831314]; TEK (IntAct/BioGRID) [PMID 35384245]; THRA (IntAct) [PMID 25260751]; TICAM1 (HPRD) [PMID 19898473]; TLR4 (HPRD) [PMID 19898473]; TNF (BioGRID) [PMID 24980434]; TNFAIP3 (BioGRID) [PMID 15258597]; TNIP1 (IntAct) [PMID 25260751]; TNIP2 (IntAct) [PMID 25260751]; TOM1 (IntAct) [PMID 25260751]; TOM1L2 (IntAct) [PMID 25260751]; TOPORS (IntAct/BioGRID) [PMID 19690564]; TP53 (BioGRID) [PMID 17000756, 19651615]; TPT1 (BioGRID) [PMID 28846114]; TRAF2 (IntAct/BioGRID/HPRD) [PMID 11057907, 18635759, 20047764, 20577214, 22184250, 23007157 and 3 more]; TRAF6 (IntAct/DIP/BioGRID/HPRD) [PMID 11057907, 15147900, 15327770, 17327397, 17709375, 18617513 and 23 more]; TRAP1 (IntAct/BioGRID) [PMID 27173435]; TREX2 (BioGRID) [PMID 33357432]; TRIM11 (IntAct/BioGRID) [PMID 21143188, 25260751, 27173435]; TRIM14 (BioGRID) [PMID 29053956].
UBE2N interacts with TRIM15 (BioGRID) [PMID 34497368]; TRIM17 (BioGRID) [PMID 22493164]; TRIM2 (BioGRID) [PMID 36481767]; TRIM21 (IntAct/BioGRID) [PMID 25260751, 29667579, 33619271]; TRIM23 (IntAct/BioGRID) [PMID 25260751, 28681414]; TRIM25 (IntAct/BioGRID) [PMID 19549727, 27425606, 29117863, 31006531]; TRIM27 (BioGRID) [PMID 21143188]; TRIM28 (BioGRID) [PMID 20864041]; TRIM32 (IntAct/BioGRID) [PMID 17994549, 19549727, 19690564, 21143188, 27173435, 31123703]; TRIM33 (BioGRID) [PMID 25172487]; TRIM34 (BioGRID) [PMID 35065966]; TRIM39 (BioGRID) [PMID 22493164]; TRIM5 (IntAct/BioGRID) [PMID 19549727, 26212332, 30503508]; TRIM50 (BioGRID) [PMID 21143188]; TRIM52 (IntAct) [PMID 25260751]; TRIM54 (BioGRID) [PMID 23695783]; TRIM63 (BioGRID) [PMID 17426036, 23695783]; TRIM65 (BioGRID) [PMID 33373584]; TRIM67 (BioGRID) [PMID 36215168]; TRIM69 (BioGRID) [PMID 23131556]; TRIM7 (BioGRID) [PMID 35893676]; TRIM72 (BioGRID) [PMID 23965929]; TSPAN17 (IntAct) [PMID 25260751]; TST (BioGRID) [PMID 31536960]; TXNDC17 (BioGRID) [PMID 22939629].
UBE2N interacts with UBA1 (IntAct/BioGRID) [PMID 14517261, 18678647, 25260751, 25527291, 27173435, 27182664 and 7 more]; UBA52 (DIP/HPRD) [PMID 16129784, 22367539]; UBAC1 (IntAct) [PMID 25260751]; UBAP1 (IntAct) [PMID 25260751]; UBASH3B (IntAct) [PMID 25260751]; UBB (DIP/HPRD) [PMID 16129784, 22367539]; UBC (DIP/BioGRID/HPRD) [PMID 11504715, 12569095, 12847084, 14517261, 16129784, 16196087 and 15 more]; UBE2B (IntAct/DIP/HPRD) [PMID 17108083, 18316726, 25260751]; UBE2C (IntAct) [PMID 25260751]; UBE2D3 (IntAct) [PMID 25260751]; UBE2E1 (IntAct/BioGRID) [PMID 25260751, 35831314]; UBE2E2 (IntAct) [PMID 25260751]; UBE2G1 (IntAct) [PMID 25260751]; UBE2K (IntAct/BioGRID) [PMID 25260751, 26344197]; UBE2O (IntAct) [PMID 25260751]; UBE2S (IntAct) [PMID 25260751]; UBE2T (IntAct) [PMID 25260751]; UBE2V1 (IntAct/DIP/BioGRID/HPRD) [PMID 11057907, 15147900, 16129784, 16215985, 16307917, 17709375 and 17 more]; UBE2V2 (BIND/IntAct/DIP/BioGRID/HPRD) [PMID 11473244, 11473255, 11504715, 12039045, 12569095, 12834344 and 25 more]; UBE3A (IntAct/BioGRID) [PMID 23695783, 25260751]; UBL5 (BioGRID) [PMID 26344197]; UBQLN1 (IntAct) [PMID 25260751]; UBQLN4 (IntAct) [PMID 25260751]; UBXN6 (IntAct) [PMID 25260751]; UBXN7 (IntAct) [PMID 25260751].
UBE2N interacts with UCHL5 (IntAct) [PMID 25260751]; UFD1 (IntAct/BioGRID) [PMID 22939629, 25260751]; UHRF1 (BioGRID) [PMID 30357346]; USP14 (BioGRID) [PMID 22939629, 31740976]; USP28 (IntAct) [PMID 25260751]; VASP (BioGRID) [PMID 22939629]; VCAM1 (IntAct/BioGRID) [PMID 19738201]; VCL (IntAct/BioGRID) [PMID 27173435]; VHL (IntAct) [PMID 17353931]; VIM (IntAct/BioGRID) [PMID 27173435]; VPS33B (BioGRID) [PMID 22939629]; XIAP (IntAct/BioGRID) [PMID 19549727, 25260751]; YAF2 (IntAct) [PMID 25260751]; ZDHHC5 (BioGRID) [PMID 22939629]; ZFAND3 (IntAct) [PMID 25260751]; ZFAND5 (IntAct) [PMID 25260751]; ZNF207 (IntAct/BioGRID) [PMID 27173435]; ZNRF1 (IntAct/BioGRID) [PMID 19549727, 19690564, 22797923, 27173435, 29626159, 33961781]; ZNRF2 (IntAct/BioGRID) [PMID 16215985, 18615712, 19690564, 22797923, 27173435, 32265276]; ZNRF3 (IntAct/BioGRID) [PMID 19690564]; ZNRF4 (IntAct/BioGRID) [PMID 19690564]; ZRANB1 (BioGRID) [PMID 35944360]; ZYX (IntAct/BioGRID) [PMID 27173435].
UBE2N is in a complex with OTUB1 (CORUM) [PMID 22679021]; UBE2V1 (IntAct/CORUM) [PMID 11057907, 12620219, 12893815, 14681455, 16129784, 16307917 and 1 more]; UBE2V2 (IntAct/CORUM) [PMID 10089880, 11460167, 11473255, 14681455, 16129784, 22679021 and 1 more].